# H2L.p

Organism: Caenorhabditis elegans
Source: Alliance of Genome Resources curated wild-type expression

post-embryonic cell of pedigree H2L.p

Genes expressed here (4):
- egl-18 (Putative transcription factor egl-18): (L3 larva Ce, RNA in situ) PMID:29108019
- elt-1 (GATA-type domain-containing protein;Transcription factor elt-1): (L2 larva Ce, RNA in situ) PMID:29108019
- lon-3 (Cuticle collagen lon-3): (Nematoda Life Stage, in situ reporter) PMID:12019225
- mcm-4 (DNA replication licensing factor mcm-4): (Nematoda Life Stage, immunohistochemistry) PMID:21146520

Identifier: WBbt:0007153
Parent terms: is a post-embryonic cell
